GO term: structural constituent of presynapse
Species: Rattus norvegicus
Database: Gene Ontology annotations
Description: The action of a molecule that contributes to the structural integrity of a presynapse.
Identifier: GO:0099181
Parent terms: is a structural constituent of synapse
Child terms with annotated genes: structural constituent of presynaptic actin cytoskeleton (1)
Aspect: molecular function
Evidence codes: IDA direct assay; IEP expression pattern; IMP mutant phenotype

Genes annotated directly (2):
- Map1a (microtubule-associated protein 1A): enables, IDA (occurs in glutamatergic synapse; occurs in cerebral cortex) PMID:18971475; IDA (occurs in hippocampal formation) PMID:18971475; IEP (occurs in glutamatergic synapse; occurs in cerebral cortex) PMID:18971475; IEP (occurs in hippocampal formation) PMID:18971475
- Ppfia2 (PPFI scaffold protein A2): enables, IDA (occurs in hippocampal formation) PMID:23751498; IMP (occurs in hippocampal formation) PMID:23751498

Further genes annotated to more specific terms (1):
Pls3
